positive regulation of mast cell activation
Homo sapiens, Gene Ontology annotations

Any process that activates or increases the frequency, rate, or extent of mast cell activation.

Identifier: GO:0033005
Parent terms: is a positive regulation of leukocyte activation; is a regulation of mast cell activation
Regulates: positively regulates mast cell activation
Child terms with annotated genes: positive regulation of mast cell activation involved in immune response (1); positive regulation of mast cell activation by Fc-epsilon receptor signaling pathway (1)
Aspect: biological process
Evidence codes: IBA biological aspect of ancestor; IDA direct assay; IMP mutant phenotype

Genes annotated directly (5):
- CD226 (CD226 molecule): involved in, IDA PMID:16831868
- CRLF2 (cytokine receptor like factor 2): involved in, IMP PMID:17242164
- HAVCR1 (hepatitis A virus cellular receptor 1): involved in, IBA
- NECTIN2 (nectin cell adhesion molecule 2): involved in, IMP PMID:16831868
- TSLP (thymic stromal lymphopoietin): involved in, IMP PMID:17242164

Further genes annotated to more specific terms (2):
NR4A3, SPHK2
